cyclic pyranopterin monophosphate synthase activity
Canis lupus familiaris, Gene Ontology annotations

Catalysis of the reaction: (8S)-3',8-cyclo-7,8-dihydroguanosine 5'-triphosphate = cyclic pyranopterin phosphate + diphosphate.

Identifier: GO:0061799
Parent terms: is a phosphorus-oxygen lyase activity
Aspect: molecular function
Evidence codes: IEA electronic annotation

Genes annotated directly (1):
- MOCS1 (molybdenum cofactor synthesis 1): enables, IEA
